Glycogen storage diseases
Homo sapiens, Harmonizome dataset Reactome Pathways 2014

Link: http://www.reactome.org/PathwayBrowser/#/R-HSA-3229121
Set type: pathway

Genes (258):
B3GNT2, ALDOC, CHP1, GALT, HS3ST4, PPP1R3C, PHKG1, PFKFB4, GNS, HS2ST1, CALM1, HS6ST2, CSGALNACT1, KERA, ST3GAL2, B3GAT3, NUP88, PFKFB1, PYGB, UGP2, NCAN, HS3ST2, NUP98, GLB1L, PHKG2,
RANBP2, PGM2, KHK, AMY2A, B4GALT3, G6PD, SGSH, SLC5A2, SLC5A1, CHST14, HK2, NUP107, NUP205, G6PC2, HSPG2, RPE, NHLRC1, CHST11, CHST6, B3GNT3, GPI, FBP1, AMY1A, AGL, PAPSS1,
PPP2R5D, SDC1, AMY1B, B4GALT2, NDST2, SLC35B2, PPP2R1A, NUP54, SLC9A1, HYAL2, B4GALT5, LYVE1, TREH, CSPG4, B3GNT1, NUP42, GPC4, ST3GAL3, HS6ST1, CHST7, PRPS2, SLC25A12, GAPDH, SDC4, ARSB,
STAB2, SLC2A5, NUP93, PGK1, PPP2R1B, ALDOA, HMMR, HK1, ALDOB, SLC25A1, GPC1, PGAM1, NUP62, SLC25A13, LCT, G6PC3, PHKA1, B4GALT1, SLC2A3, NUP214, NUP155, CHST5, FBP2, TKT, HS3ST5,
ENO1, CHSY3, PRKACG, NUP50, RPIA, GOT1, SLC35D2, PRKACA, CD44, GCK, GALK1, SLC5A4, NDST3, GBE1, GPC3, NUP37, GLCE, PRKACB, B3GALT6, UBC, PRPS1, ST3GAL6, VCAN, B3GNT4, PRELP,
CSGALNACT2, CHST12, HAS3, RPS27A, MGAM, MDH2, B3GAT2, PFKFB2, PYGM, CHST2, NUP153, NUP133, SLC25A11, GYS1, NUP43, EPM2A, HPSE2, PGLS, GXYLT1, B3GAT1, POM121, HYAL1, SLC35B3, NUP210, AMY2B,
TPI1, SLC37A4, TPR, TALDO1, PHKB, PFKL, UBB, SEH1L, PCK2, GALE, HS3ST1, AAAS, OMD, OGN, MDH1, PGM1, IDS, PFKM, HK3, SLC2A2, SLC2A1, GYG2, ST3GAL1, CHPF, GXYLT2,
PFKFB3, GYG1, NUP85, NUP35, PRPS1L1, GPC5, CHST15, B3GNT7, HAS2, PGD, NAGLU, PGAM2, AGRN, SI, HPSE, ST3GAL4, IDUA, HS3ST3A1, HEXB, BGN, ENO3, CHST9, PC, SLC2A4, HS3ST6,
NDST4, GPC2, NUP160, G6PC1, NUP188, PKM, HAS1, ENO2, HS6ST3, GPC6, PPP2CB, CHST3, GOT2, PKLR, GUSB, CHST1, GAPDHS, GYS2, GCKR, LUM, CHPF2, FMOD, SDC2, PFKP, SLC26A1,
PHKA2, DSE, B4GALT4, HS3ST3B1, EXT2, ABCC5, SLC26A2, RAE1, HYAL3, DSEL, PYGL, SLC5A9, HEXA, CSPG5, UBA52, EXT1, SLC5A3, NUP58, UST, SDC3, CHSY1, GLB1, SLC25A10, NDST1, B4GALT6,
CHST13, PPP2CA, DCN, PCK1, BCAN, ACAN, PAPSS2, B4GALT7
